Relations of Homo sapiens ADISSP in MSigDB transcription factor motif sets, through Pathway Commons

ADISSP has its expression controlled by ARNT; ATF4; CREB1; FOXO4; LEF1; MYB; MYC; NR3C1.